# Ehlers-Danlos syndrome kyphoscoliotic type 1

Organism: Xenopus laevis
Source: Alliance of Genome Resources disease annotations
Evidence codes: IEA electronic annotation

An Ehlers-Danlos syndrome that is characterized by severe muscle hypotonia at birth, generalized joint laxity, scoliosis at birth, and scleral fragility and rupture of the ocular globe and that has material basis in homozygous or compound heterozygous mutation in the gene encoding lysyl hydroxylase (PLOD1) on chromosome 1p36.

Associated genes (2):
- plod1.S (procollagen-lysine, 2-oxoglutarate 5-dioxygenase 1 S homeolog): implicated via orthology, IEA based on PLOD1 (Hsa)
- plod1.L (procollagen-lysine, 2-oxoglutarate 5-dioxygenase 1 L homeolog): implicated via orthology, IEA based on PLOD1 (Hsa)

Identifier: DOID:0080734
Synonyms: cerebral gigantism nevo type; EDS6; EDS6A; EDS VI; Ehlers-Danlos syndrome, hydroxylysine-deficient; Ehlers-Danlos syndrome, kyphoscoliotic type
Parent terms: is a autosomal recessive disease; is a Ehlers-Danlos syndrome
